Transcription factor: ZNF33A (zinc finger protein 33A)
Species: Homo sapiens
Database: ChEA3 tissue library, heart
Content: genes co-expressed with the factor in samples of this tissue

Co-expressed genes (300):
ZNF480, CCNT2, RBAK, ZNF776, KIAA1143, ZFYVE16, ATF7IP, EPC2, ZNF615, ZNF12, ZFP62, ZNF606, KRIT1, ZNF594, DZIP3, FAM135A, LRPPRC, GUF1, ICE2, MLH3, SLK, SF3B1, TOP2B, TUT4, ICE1,
PCM1, ZNF510, ZNF84, THAP12, AP5M1, VPS54, SMAD5, RANBP2, KMT5B, HECTD1, WDR35, ANGEL2, MKLN1, SPG11, TPP2, ZNF507, ZNF17, U2SURP, UBN2, ERCC6L2, DDX6, BDP1, PJA2, SP4, ZNF518B,
PDS5B, ATE1, AGTPBP1, BMPR1A, INTS2, ABI2, ZDHHC17, RBM26, AGO4, APC, ZNF780B, ELF2, ZFR, KLF12, MPDZ, NR2C2, NHLRC3, ZNF644, ARHGAP12, CAPN7, ARFGEF1, CASD1, DCLRE1A, POLR2B, LRP6,
THUMPD1, ZSCAN12, SCAF11, ZNF33B, PIK3R4, NBN, ZBTB44, TTC21B, ARMC8, MORC3, MAP3K2, NCOA2, FOXJ3, APPL1, IREB2, EMSY, TAF9B, KBTBD2, ZSCAN30, ZBTB1, ZNF432, BRD10, ATF2, SEPSECS, ZMYM4,
RBM27, ANKRD26, WDR48, CENPC, IPO7, SETDB2, TMEM106B, MAPK8, ZNF426, PKN2, EFCAB7, TFDP2, STAG1, MTMR9, DENND4C, RLF, GCFC2, CCDC88A, ZNF431, PPP1R9A, ZBTB26, USP8, AASDH, ATL2, ZDHHC15,
PRP4K, ZNF138, SENP7, ESCO1, MIER3, ZNF614, KAT6B, USP25, MARCHF6, FAN1, DOP1A, TPR, ZNF254, GIGYF2, DMTF1, MAP3K4, LATS1, SETX, IFT88, DYRK1A, CEP350, CSRNP3, OPA1, SPIN1, ERI2,
SEC24B, HEMK2, ALS2, SNX13, NEK1, SPATA7, RRP15, DENND11, NSD3, MTNAP1, RAPGEF2, ZFP14, MIA3, ZNF91, TRAPPC8, PIK3C3, ZNF737, RGPD6, PPP4R3A, RP11-213G2.3, RIC8B, CEP57, SMAD2, MPHOSPH9, UBE4A,
ATAD2B, SETD2, MYO9A, ZNF501, UFL1, SIKE1, AKAP11, ZFX, ZNF577, PAN3, NIPBL, SWT1, CHD6, PIBF1, LANCL1, TNKS, NKTR, LRRC40, TMEM170B, AGGF1, ZNF721, ELMOD2, ZNF770, ZNF587, ZBTB6,
CLK4, TRPM7, RCBTB1, PANK3, ZNF559, QRSL1, ULK2, CEP162, MRPL42, CDKAL1, TMED8, ANKMY2, NUDT21, VEZT, SCAF8, GPALPP1, MAGI3, CGGBP1, ZNF445, LTN1, ZNF14, JMJD1C, NUFIP2, MTPAP, FMR1,
PDIK1L, ZNF41, ZNF623, DDHD2, MATR3, LMBR1, CEP43, ZBTB33, ZNF551, ZNF451, ZNF141, PURB, PEX1, ZSCAN26, BRAF, RUFY3, TIA1, ZNF268, SMC5, VEZF1, ATRX, TCEANC2, ZNF329, GPBP1, NBAS,
MBTD1, PALS1, ZNF37BP, DIS3L, ORC2, MLLT10, RNF144A, UBR1, ZNF181, NPHP3, MYSM1, ZNF107, YOD1, PNRC2, ZNF546, ZCCHC4, EPM2AIP1, GPATCH2L, MSL2, TADA1, ZBTB10, AHCTF1, KLHL23, KTN1, PTAR1,
IBTK, VPS8, RAPGEF6, OXR1, DDHD1, CMTR2, VPS36, OGT, AGO3, UBXN7, CEP290, SNRNP48, TASOR, PIK3CA, WDFY3, ITCH, YIPF6, ZNF548, TNRC6A, PTBP2, ASXL2, XIAP, RNF19A, MEF2A, ZNF780A
